PMC3930188-813067.f1.pdf-2-MYBL1 MYBL1
Homo sapiens, Enrichr library Rummagene transcription factors

Study: PMC3930188
Set type: gene sets mined from supplementary tables of open-access papers
Resource: https://rummagene.com/

Genes (71):
- MYBL2 (MYB proto-oncogene like 2)
- MYCN (MYCN proto-oncogene, bHLH transcription factor)
- MYT1 (myelin transcription factor 1)
- NANOG (Nanog homeobox)
- NANOGP1 (Nanog homeobox pseudogene 1)
- NANOGP8 (Nanog homeobox retrogene P8)
- NFIC (nuclear factor I C)
- NFIX (nuclear factor I X)
- NFX1 (nuclear transcription factor, X-box binding 1)
- NFYA (nuclear transcription factor Y subunit alpha)
- NFYB (nuclear transcription factor Y subunit beta)
- NFYC (nuclear transcription factor Y subunit gamma)
- NKX2-5 (NK2 homeobox 5)
- NR0B2 (nuclear receptor subfamily 0 group B member 2)
- NR2C1 (nuclear receptor subfamily 2 group C member 1)
- NR2C2 (nuclear receptor subfamily 2 group C member 2)
- NR2E1 (nuclear receptor subfamily 2 group E member 1)
- NR2E3 (nuclear receptor subfamily 2 group E member 3)
- NR2F1 (nuclear receptor subfamily 2 group F member 1)
- NR2F2 (nuclear receptor subfamily 2 group F member 2)
- NR2F6 (nuclear receptor subfamily 2 group F member 6)
- NR3C1 (nuclear receptor subfamily 3 group C member 1)
- NR4A2 (nuclear receptor subfamily 4 group A member 2)
- NR4A3 (nuclear receptor subfamily 4 group A member 3)
- NR5A1 (nuclear receptor subfamily 5 group A member 1)
- NR5A2 (nuclear receptor subfamily 5 group A member 2)
- NR6A1 (nuclear receptor subfamily 6 group A member 1)
- NRF1 (nuclear respiratory factor 1)
- OLIG1 (oligodendrocyte transcription factor 1)
- OLIG2 (oligodendrocyte transcription factor 2)
- OLIG3 (oligodendrocyte transcription factor 3)
- PAX4 (paired box 4)
- PGR (progesterone receptor)
- POU2F1 (POU class 2 homeobox 1)
- POU2F2 (POU class 2 homeobox 2)
- POU3F1 (POU class 3 homeobox 1)
- POU3F2 (POU class 3 homeobox 2)
- POU3F4 (POU class 3 homeobox 4)
- POU4F2 (POU class 4 homeobox 2)
- POU4F3 (POU class 4 homeobox 3)
- POU5F2 (POU domain class 5, transcription factor 2)
- POU6F2 (POU class 6 homeobox 2)
- PTF1A (pancreas associated transcription factor 1a)
- RARA (retinoic acid receptor alpha)
- RARB (retinoic acid receptor beta)
- RARG (retinoic acid receptor gamma)
- REST (RE1 silencing transcription factor)
- RORB (RAR related orphan receptor B)
- RORC (RAR related orphan receptor C)
- RUNX1 (RUNX family transcription factor 1)
- RUNX2 (RUNX family transcription factor 2)
- RUNX3 (RUNX family transcription factor 3)
- RXRA (retinoid X receptor alpha)
- RXRB (retinoid X receptor beta)
- SALL1 (spalt like transcription factor 1)
- SALL2 (spalt like transcription factor 2)
- SMAD1 (SMAD family member 1)
- SMAD2 (SMAD family member 2)
- SMAD3 (SMAD family member 3)
- SMAD4 (SMAD family member 4)
- SMAD5 (SMAD family member 5)
- SMAD6 (SMAD family member 6)
- SMAD9 (SMAD family member 9)
- SNAI1 (snail family transcriptional repressor 1)
- SNAI2 (snail family transcriptional repressor 2)
- SOX1 (SRY-box transcription factor 1)
- SOX10 (SRY-box transcription factor 10)
- SOX11 (SRY-box transcription factor 11)
- SOX12 (SRY-box transcription factor 12)
- SOX18 (SRY-box transcription factor 18)
- SOX21 (SRY-box transcription factor 21)
